GO term: ATP citrate synthase activity
Species: Dictyostelium discoideum
Database: Gene Ontology annotations
Description: Catalysis of the reaction: acetyl-CoA + ADP + H+ + oxaloacetate + phosphate = ATP + citrate + CoA.
Identifier: GO:0003878
Synonyms: ATP-citrate (pro-S)-lyase activity
Parent terms: is a acyltransferase activity, acyl groups converted into alkyl on transfer
Aspect: molecular function
Evidence codes: IBA biological aspect of ancestor; IEA electronic annotation

Genes annotated directly (2):
- DDB_G0278341 (hypothetical protein): enables, IEA
- acly (ATP citrate lyase): enables, IEA; IBA
